GO term: NF-kappaB binding
Species: Rattus norvegicus
Database: Gene Ontology annotations
Description: Binding to NF-kappaB, a transcription factor for eukaryotic RNA polymerase II promoters.
Identifier: GO:0051059
Parent terms: is a RNA polymerase II-specific DNA-binding transcription factor binding
Aspect: molecular function
Evidence codes: IBA biological aspect of ancestor; IDA direct assay; IEA electronic annotation; IPI physical interaction; ISO sequence orthology; ISS sequence or structural similarity

Genes annotated directly (13):
- Hspa1a (heat shock protein family A (Hsp70) member 1A): enables, IPI with Nfkb1 PMID:16135962
- Ppard (peroxisome proliferator-activated receptor delta): enables, IPI with Rela PMID:15728586
- Commd6 (COMM domain containing 6): enables, IBA; IEA; ISO
- Apex1 (apurinic/apyrimidinic endodeoxyribonuclease 1): enables, IDA PMID:17602955
- Npm1 (nucleophosmin 1): enables, ISS; ISO
- Faf1 (Fas associated factor 1): enables, IBA; ISO
- Bcl10 (BCL10, immune signaling adaptor): enables, ISS; IBA; IEA; ISO
- Commd8 (COMM domain containing 8): enables, IBA
- Nfkbia (NFKB inhibitor alpha): enables, IPI with Nfkb1 PMID:16135962; IBA; ISO
- Ankrd42 (ankyrin repeat domain 42): enables, IBA; ISO
- Hspa1b (heat shock protein family A (Hsp70) member 1B): enables, IPI with Nfkb1 PMID:16135962
- Ep300 (EP300 lysine acetyltransferase): enables, IPI with Rela PMID:17252537; ISO
- Mtdh (metadherin): enables, ISS; IBA; ISO

Genes annotated directly: enables, IEA; ISO (4):
Akap8, Brms1, Hif1an, Pdcd11

Genes annotated directly: enables, ISO (19):
- Anxa4 (annexin A4)
- Cdk5rap3 (CDK5 regulatory subunit associated protein 3)
- Cdkn2a (cyclin-dependent kinase inhibitor 2A)
- Commd7 (COMM domain containing 7)
- Cpne1 (copine 1)
- Dnaja3 (DnaJ heat shock protein family (Hsp40) member A3)
- Gsk3b (glycogen synthase kinase 3 beta)
- Hdac1 (histone deacetylase 1)
- Hdac2 (histone deacetylase 2)
- Hdac3 (histone deacetylase 3)
- Nfkbid (NFKB inhibitor delta)
- Notch2 (notch receptor 2)
- Pias3 (protein inhibitor of activated STAT, 3)
- Psma6 (proteasome 20S subunit alpha 6)
- Rela (RELA proto-oncogene, NF-kB subunit)
- Rnf25 (ring finger protein 25)
- Setd6 (SET domain containing 6, protein lysine methyltransferase)
- Taf4b (TATA-box binding protein associated factor 4b)
- Tp53bp2 (tumor protein p53 binding protein, 2)
